Organism: Rattus norvegicus
Source: miEAA, MNDR precursor

microRNAs (2):
- rno-mir-23a
- rno-mir-297

microRNA set: Cardiomyocyte hypertrophy
